microRNA set: GO0071013 catalytic step 2 spliceosome
Species: Rattus norvegicus
Database: miEAA, miRWalk GO mature

microRNAs (1):
rno-miR-450a-5p
